silent mating-type cassette heterochromatin formation
Nakaseomyces glabratus CBS 138, Gene Ontology annotations

Repression of transcription at silent mating-type loci by alteration of the structure of chromatin.

Identifier: GO:0030466
Synonyms: chromatin silencing at silent mating-type cassette; heterochromatic silencing at silent mating-type cassette; silent mating type cassette region heterochromatin formation; silent mating-type cassette chromatin silencing; silent mating-type cassette heterochromatin assembly; silent-mating type cassette region heterochromatin formation
Parent terms: is a constitutive heterochromatin formation
Aspect: biological process
Evidence codes: IEA electronic annotation

Genes annotated directly (1):
- HDA1 (histone deacetylase HDA1): acts upstream of or within, IEA
